# Cytomel

Organism: Homo sapiens
Source: DSigDB
Evidence: PubChem bioassay activity

Targets (13):
- GMNN (geminin DNA replication inhibitor): Potency 20.5962 uM
- AHR (aryl hydrocarbon receptor): Potency 7.1436 uM; AhR Potency (uM) 10.0906 uM
- GPR55 (G protein-coupled receptor 55)
- HPGD (15-hydroxyprostaglandin dehydrogenase): Potency 28.1838 uM
- NFE2L2 (NFE2 like bZIP transcription factor 2): Potency 12.7033 uM
- NR3C1 (nuclear receptor subfamily 3 group C member 1)
- BLM (BLM RecQ like helicase): Potency 25.1189 uM
- ALDH1A1 (aldehyde dehydrogenase 1 family member A1): Potency 6.3096 uM
- MCL1 (MCL1 apoptosis regulator, BCL2 family member): IC50 14.6874 uM
- BAZ2B (bromodomain adjacent to zinc finger domain 2B): Potency 50.1187 uM
- ESR1 (estrogen receptor 1): Potency 8.0153 uM; ER Potency (uM) 30.708 uM; Potency 40.1715 uM; Potency 51.0126 uM
- POLB (DNA polymerase beta): Potency 19.9526 uM
- PPARG (peroxisome proliferator activated receptor gamma)
